Transcription factor: NR4A1 (nuclear receptor subfamily 4 group A member 1)
Species: Homo sapiens
Database: ChEA3, GTEx co-expression library
Content: the 300 genes whose expression follows the factor's most closely across GTEx samples

Co-expressed genes (300):
JUND, ADAMTS1, JUNB, ZNF331, NR4A3, EGR1, ATF3, NR2F2-AS1, BTG2, MALAT1, KLF3-AS1, PRMT9, ADAMTS9-AS2, RNF122, MAFF, USP36, SKIL, CCN1, SRSF3, ZNF559, ARMCX4, ROBO3, CSRNP1, KLF2, JUN,
PER1, DUSP1, ABCA10, GSTM2, EOLA2-DT, CPZ, KCNQ1OT1, LETR1, KLHDC8A, OLFML1, VLDLR-AS1, EOLA1-DT, ZFP36, C11orf96, NPHP3, FOSL2, ERF, TTC14, BBS9, TTC28, SYTL4, LTBP3, CCNL1, ZNF10, HIC1,
VGLL4, IGSF10, PABIR3, EGR2, LINC00473, TTLL3, LINC01473, FOXL2NB, PRDM5, POFUT2, MAGED2, PEX11B, GLT8D2, PODN, LINC-PINT, GABPB2, FOXL2, ARMCX1, ALMS1P1, TTC3-AS1, ISLR, FBXL7, ECM2, FTX, LINC00924,
ZBTB21, TIPARP, KIAA1328, TCEAL9, CSNK1E, DUBR, KLHDC1, HBEGF, TSHZ3, ID3, SIGLEC11, FOS, ZNF135, AFAP1-AS1, EGR3, MDK, WT1-AS, N4BP2L2, EMD, TMEM8B, NR2F2, NGF, MATN2, SENP6, PPIL4,
JOSD1, TCF7L1, SENP7, MCC, RBMS3, IRF2BP2, RBKS, GXYLT2, SLFN11, ZMAT1, ARL5B, IER2, CEBPD, GEM, UBE2Q2P1, HGSNAT, LTBP4, ZNF83, FSIP2-AS1, CRYGD, SERTAD3, NACC1, TVP23C, INTU, URAHP,
TCIM, DCUN1D3, ALMS1-IT1, CREB3L2, THBS3, GSK3B, MAN2C1, ZBTB10, LINC02102, SGCE, PPT2, SPICE1, WFIKKN2, ADAMTS4, MIR100HG, RBMX, LRRC17, NFATC4, PPP1R15A, IGFBP5, ZNF514, AVPI1, CASP9, ZBTB6, NIF3L1,
EDNRA, TNXB, KANSL1L, ACKR3, SLC12A4, TAMALIN, MINDY4, PDGFRL, AMT, GATAD1, APBB3, CLK1, POP4, TBCC, FOSB, ARX, SUN1, ZNF141, SH3BP5-AS1, ZBTB3, MRNIP, OBSL1, CASP12, FKBP7, ZNF841,
LINC01359, ABCA8, INVS, BTBD19, SPRY4, EVC, GPN2, PLEKHH2, AGGF1, TARID, ANGPTL5, GTF2IRD2B, BHLHE40, GTF2IRD2, GFOD3P, RPL3, GLI2, SMC5, LAMB2, PKDCC, KLF9, WDR27, ARRDC3, INTS3, SOX17,
GATA6, GREB1, PIBF1, CPSF6, ABCA9, ZNF548, ZFAND5, PRPF3, YKT6, RHBDF1, TET1, NFIL3, RANBP6, LEMD1-AS1, FIGN, PLEKHG2, CLSTN2, VIM, MIPOL1, CEP290, AFF4, EMCN, FBXO45, RNF6, ABCA6,
TIMP2, LHFPL6, DM1-AS, ZNF471, PCDHB9, TMEM183A, VSTM4, WSB1, NRK, AGPAT3, ZNF280D, DIO3OS, ACCS, REM1, GLIS2, PCDHB12, SIGLEC16, RGS16, PEAR1, CDK9, TRPC1, PLSCR4, ATXN2, IER5L, RMI1,
MICA, EVC2, SLC16A4, COL16A1, VLDLR, POLE3, PCDHB3, RPUSD1, RHOJ, FGFR1, CCNH, HES4, TRIB2, SCML1, RHOB, LENG8-AS1, GASK1B-AS1, RIMKLB, MED12, DDAH2, TULP3, EDA, ZNF76, PGAM5, DDX49,
INIP, CINP, PRICKLE2-AS3, ZNF618, KDM6B, SNORA70, SPART-AS1, SH3BP5L, EBF2, TMEM250, HTRA3, PLXNA3, EXD3, POGZ, HPS6, OXLD1, METAP1D, PNRC1, ID4, POGLUT3, LHX9, HS3ST1, DNAJC5, SNORA11, SRRM1
